body fluid secretion (GO:0007589)
Drosophila melanogaster, FlyEnrichr library GO Biological Process GeneRIF Predicted zscore

Set type: genes predicted for the term from their co-expression with genes already linked to it

Genes (81):
Alk, Oamb, shi, lap, Octalpha2R, Rim2, Amph, Pde6, Nlg2, dnc, Nep3, mGluR, Syt4, Nrx-1, nSyb, SPR, cpx, CaMKII, Ace, LpR1, nwk, Hs3st-A, IscU, Cow, Syt1,
CASK, Aplip1, unc-104, cmpy, slgA, anchor, futsch, gzl, wkd, Cds, miple1, eas, Pdp1, mxt, comt, Gfrl, Rbp, Pur-alpha, stmA, Gpdh1, Syn, Lar, bdl, Schip1, Rab3,
Snap25, Nep4, cpo, Vha44, b, Acsl, wit, speck, rdgB, List, Lrp4, Actbeta, alphaSnap, Tob, Plc21C, Shal, TyrR, Lgr1, wat, Lpin, Pka-C1, Oda, Appl, tau, ninaB,
Nlg3, 2mit, rut, sNPF, Nep1, Csas
